RP11-436H11.5
Homo sapiens, LncTarD

Positively regulated targets (1):
- BCL2L2 (BCL2 like 2): Renal cell carcinoma, ceRNA(miR-335-5p), cell proliferation(+);cell invasion(+); PMID 29070041
